Organism: Homo sapiens
Source: PTMsigDB
Category: kinase substrate sites from in vitro kinase-to-phosphosite screens

Substrates and sites (6):
- CDC42BPB (CDC42 binding protein kinase beta): T423
- CSDE1 (cold shock domain containing E1): T761
- PABPC1 (poly(A) binding protein cytoplasmic 1): T379
- PPP1R12A (protein phosphatase 1 regulatory subunit 12A): T637
- SLC16A1 (solute carrier family 16 member 1): S461; S467
- SVIL (supervillin): T426

Kinase: CDC42BPB.MRCKB (CDC42 binding protein kinase beta)
